Organism: Canis lupus familiaris
Source: Gene Ontology annotations
Aspect: molecular function
Evidence codes: IBA biological aspect of ancestor

Genes annotated directly: enables, IBA (9):
A0A8I3MTW4, A0A8I3MV34, A0A8I3MY79, A0A8I3MYW5, A0A8I3RS72, CANFAMV1R558, LOC106558245, LOC106560070, LOC119877769

GO term: pheromone binding
Binding to a pheromone, a substance, or characteristic mixture of substances, that is secreted and released by an organism and detected by a second organism of the same or a closely related species, in which it causes a specific reaction, such as a definite behavioral reaction or a developmental process.
Identifier: GO:0005550
Parent terms: is a odorant binding
